Organism: Homo sapiens
Source: miEAA, MNDR precursor

microRNAs (2):
hsa-mir-15b, hsa-mir-21

microRNA set: Carcinoma lung
